Organism: Mus musculus
Source: Rat Genome Database disease ontology annotations
Evidence codes: IAGP association of genotype and phenotype; IMP mutant phenotype; ISO sequence orthology

Genes annotated directly (17):
- Cp (ceruloplasmin): ISO from CTD PMID:17258727
- Bmp2 (bone morphogenetic protein 2): ISO from CTD
- Bmp6 (bone morphogenetic protein 6): ISO from CTD PMID:19252486
- Myo18a (myosin XVIIIA): ISO from ClinVar
- B2m (beta-2 microglobulin): IAGP from MouseDO
- Hp (haptoglobin): ISO from CTD PMID:16597321
- Hjv (hemojuvelin BMP co-receptor): ISO PMID:14647275; ISO from CTD PMID:16868025
- Tfr2 (transferrin receptor 2): ISO from ClinVar PMID:10802645; ISO PMID:10802645; ISO from ClinVar PMID:11313241; 1 more
- Alas2 (aminolevulinic acid synthase 2, erythroid): severity, ISO PMID:16446107
- Akr1d1 (aldo-keto reductase family 1, member D1): ISO from CTD PMID:18624455
- Slc40a1 (solute carrier family 40 (iron-regulated transporter), member 1): ISO from CTD PMID:16457665
- Hamp (hepcidin antimicrobial peptide): ISO PMID:12469120; ISO from ClinVar PMID:12915468; ISO from CTD PMID:16574947
- Slc11a2 (solute carrier family 11 (proton-coupled divalent metal ion transporters), member 2): ISO from CTD PMID:11439223
- Tnf (tumor necrosis factor): ISO PMID:11389006; ISO from CTD PMID:16793930; ISO PMID:16793930
- Hmox1 (heme oxygenase 1): IAGP from MouseDO
- Hfe (homeostatic iron regulator): IMP PMID:12190960; ISO PMID:10194428; ISO from ClinVar PMID:10381492; 4 more
- Alad (aminolevulinate, delta-, dehydratase): treatment, ISO PMID:3679087

Further genes annotated to more specific terms (5):
Stat1, Piga, Scn2a, Smc1a, Fth1

Disease: hemochromatosis
A metal metabolism disorder characterized by the accumulation of iron in various organs of the body.
Identifier: DOID:2352
Synonyms: bronzed cirrhosis; bronze diabetes; Familial Hemochromatoses; Familial Hemochromatosis; Genetic Hemochromatoses; Genetic Hemochromatosis
Parent terms: is a metal metabolism disorder; is a Iron Overload
Child terms with annotated genes: hemochromatosis type 4 (1); hemochromatosis type 1 (4); hemochromatosis type 3 (1); hemochromatosis type 5 (2); hemochromatosis type 2 (3); Neonatal Hemochromatosis (4); NEURODEVELOPMENTAL DISORDER WITH EPILEPSY AND HEMOCHROMATOSIS (1)
